Organism: Homo sapiens
Source: Enrichr library Rare Diseases AutoRIF Gene Lists
Set type: genes associated with a disease
Resource: https://amp.pharm.mssm.edu/geneshot/

Genes (53):
JAK1 TK2 FRS2 PTH CHL1 TYK2 SOX9 L1CAM CBL HDAC6 SMURF1 STAT5B HIC1 FGF8 COL1A1 FGFR1 FGFR3 SRC PCNA SOX10 TOM1L2 REN STAT3 CLPS NPR2
SPRY2 PLCG1 BMP2 CSK FGF2 MAP2K1 PLOD2 PTPN11 OFD1 RAF1 STAT1 CNP BMPR1A FGF1 FGFR2 SPRY1 KIT F3 HRAS BAX IHH PXN PTK2B BMPR2 COL1A2
ERBB2 TYR TYMS

Gene list: Thanatophoric dysplasia type 2
